# spot adherens junction

Organism: Sus scrofa
Source: Gene Ontology annotations
Aspect: cellular component
Evidence codes: IEA electronic annotation

A small cell-cell adherens junction assembled during the cellularization stage of insect embyrogenesis; spot adherens junctions later fuse to form the zonula adherens.

Genes annotated directly (1):
- PGM5 (phosphoglucomutase 5): located in, IEA

Identifier: GO:0005914
Synonyms: punctum adherens
Parent terms: is a adherens junction
